SENP2
Homo sapiens, miEAA, NPInter mature

microRNAs (42):
hsa-miR-1224-3p, hsa-miR-1323, hsa-miR-146a-3p, hsa-miR-193b-3p, hsa-miR-1972, hsa-miR-203a-3p, hsa-miR-2052, hsa-miR-2909, hsa-miR-296-3p, hsa-miR-299-3p, hsa-miR-302b-3p, hsa-miR-302d-3p, hsa-miR-3065-3p, hsa-miR-30d-3p, hsa-miR-3121-3p, hsa-miR-3125, hsa-miR-3140-3p, hsa-miR-3148, hsa-miR-3157-5p, hsa-miR-3163, hsa-miR-3170, hsa-miR-3192-5p, hsa-miR-3194-5p, hsa-miR-4303, hsa-miR-4314,
hsa-miR-450b-3p, hsa-miR-495-3p, hsa-miR-544b, hsa-miR-548a-3p, hsa-miR-548d-3p, hsa-miR-548e-3p, hsa-miR-548f-3p, hsa-miR-548o-3p, hsa-miR-548x-3p, hsa-miR-574-3p, hsa-miR-582-3p, hsa-miR-618, hsa-miR-629-3p, hsa-miR-633, hsa-miR-7-1-3p, hsa-miR-7-2-3p, hsa-miR-769-3p
